GO term: regulation of transport
Species: Dictyostelium discoideum
Database: Gene Ontology annotations
Description: Any process that modulates the frequency, rate or extent of the directed movement of substances (such as macromolecules, small molecules, ions) into, out of or within a cell, or between cells, by means of some agent such as a transporter or pore.
Identifier: GO:0051049
Parent terms: is a regulation of localization
Regulates: regulates transport
Child terms with annotated genes: regulation of endocytosis (62); regulation of intracellular transport (10); regulation of transmembrane transport (4); regulation of monoatomic ion transport (4); regulation of secretion (13); positive regulation of transport (35); negative regulation of transport (20); regulation of protein transport (11); regulation of vesicle-mediated transport (20)
Aspect: biological process
Evidence codes: IEA electronic annotation

Genes annotated directly (1):
- DDB_G0272038 (vacuolar sorting protein 9 domain-containing protein): involved in, IEA

Further genes annotated to more specific terms (91):
abpE-1 abpE-2 atg1 carA-1 carA-2 ChLim cln3 cpnA cshA DDB_G0269546 DDB_G0272192 DDB_G0272550 DDB_G0275869 DDB_G0279823 DDB_G0280527 DDB_G0281809 DDB_G0282055 DDB_G0284777 DDB_G0284825 DDB_G0285969 DDB_G0287845 DDB_G0288147 DDB_G0288977 DDB_G0291275 DDB_G0292878
DDB_G0293920 DDB_G0294557 derl2 dnajc13 drkD elmoA erkB fam45 fcsB forG gacG gacW gefB gefX gpaB gpaD gpbA grlL gskA hbx5-1 hbx5-2 limF lst8 lvsB lvsG
mybG myoK ndkC-1 ndkC-2 ndrA ngap p2xA pakB paxB pdkA piaA pikA pikB pkaC pkbA pkgB pldB porA proA proB pyk3 rab14 rab21 rab2A rab4
rab7A rab8A rabS racC racH rapA rasB rasD rasG rasS regA rheb rpkA smlA splB vps45
